Organism: Mus musculus (genes given as human orthologs)
Source: Harmonizome dataset Allen Brain Atlas Adult Mouse Brain Tissue Gene Expression Profiles
Set type: tissue
Association: gene-tissue associations by differential expression of gene across tissues
Measurement: gene expression by in situ hybridization

High expression (949):
JDP2, LY6E, SLC4A11, PUDP, STUB1, DTWD1, PRELID2, GSC2, NEXN, AP4S1, GRPR, PIK3R5, GPR158, MED10, FYRD1, COMMD4, CCHCR1, ADD2, LRP11, IER5L, TTC7A, SUGCT, OR11H6, TMEM14A, RORB,
DISC1, TRMT61A, EPOP, KDM7A, UTP25, ATP1A1, BRINP1, VPS8, NETO2, INSIG2, PEX16, TRIO, ATP2B2, BRSK1, AGER, LARS1, FBXO27, YPEL3, TBC1D20, KATNAL1, AMD1, FAT1, RTL1, MAST3, AFAP1L1,
ZNF830, LRRC57, CATSPERZ, NQO1, PPP1R21, HS6ST3, KRT77, NAA16, MAPK10, KCNH5, SPATS2L, SLPI, GCC1, C10orf62, WSB2, SLC25A46, UNC50, PEX11G, BUD13, PDGFA, DRP2, GNG10, GAPDHS, CUX2, CIRBP,
MYO18A, UNC13A, FNTB, G2E3, HDDC3, ACIN1, LENG9, PSRC1, C8G, GABRA1, RSPH6A, POLL, CCNG1, ZBED3, TRMT1L, FAM110D, ABCD2, TMEM215, SAPCD2, C12orf71, HECW2, EED, MRPL40, DNAAF6, POP5,
TMEM132D, CIBAR1, LOC101928220, CHRND, ZCCHC3, FOXD2, SELENOW, SPATA31F1, HSD17B14, MMADHC, ZNF777, BRSK2, CTPS2, RAD18, LASP1, ADAMTS8, SDR42E1, DMAC1, ZNF697, ALG6, LOC100129361, ATF1, NANOS2, SMTNL1, UVRAG,
ITPA, BRD7, DPP8, BAG4, TRIM45, ATG4C, KCNMB3, WDR12, XKR5, CASP7, BSND, EPB41L2, LAMP5, EXT2, LTB, DDX54, NFATC4, TVP23B, METTL3, ROM1, TMEM42, PPIF, LNPK, FANCG, CHMP7,
SMC4, H2BC7, RAD52, SAMD4B, DNASE1L1, GIMAP8, LACTB, SNF8, CAV2, CBX6, MYRIP, ZNF382, WDR33, MOB1A, ADRA1D, ZNF296, KALRN, OVOS2P, CAB39, CLPS, MICAL1, RARS2, USP10, HAO2, MSH4,
TYROBP, DENND4A, BMP1, BBIP1, KLC3, HIPK3, FPGT, KIAA0319, ARL8B, ANKRD26, JMJD4, R3HDM1, RNF146, DSN1, PDE8B, CEP55, HPCA, CUEDC1, KCTD11, LARP1, ERICH6, TBC1D32, FGA, ARL15, MERTK,
PALM2AKAP2, ASPSCR1, CASP3, DPP10, KRT24, KLHDC1, CACNB3, ZFYVE27, HMGCL, GIPR, R3HDM4, KIAA1549L, NECTIN3, NDFIP2, TENT2, EMP2, MAP4K1, GCA, SLC12A9, ARL5C, ADAM33, TMEM86A, PAK1, COCH, PROKR1,
RDH16, KCNH7, TRAK2, ACVR1B, B2M, CCNG2, HES5, CCDC166, BCAS2, ZP1, DNAJC21, ERCC1, TIMM44, DLGAP3, FADD, POMK, MRPL48, TRPM6, POLR3D, KLHL41, FGL1, CCNT1, SYNPO2L, CLEC4F, SLC30A4,
CD8A, REN, ALKBH8, SAMD15, DNASE2B, JAGN1, DOK1, SOAT2, SLC35G6, MYOF, RASSF3, CREB3L4, NAF1, MPIG6B, EID2, CCDC73, SPC24, ZFAND4, PKDREJ, TSPEAR, PRKCA, FSTL4, ARPP19, UBE2G1, SNAP25,
METTL13, TBCCD1, BAZ1A, PSMD8, UTS2R, LRRIQ1, COX17, ZNF366, LMTK2, ACO1, CRY2, SRPK1, APBA2, RNF214, GMNN, BCL7C, XRCC4, CELA2A, ATP6V1G2, C6orf141, CCDC9, KLK5, CTU1, FBXO46, DUSP18,
AGMAT, LRP1, ARHGAP32, EFHD2, EIF4G3, PSMC3, DUSP29, PCLAF, SEPTIN1, SERTAD3, BRIP1, MAGI3, KCNB1, ELAPOR1, FOXO3, CALHM6, PPM1K, EYA4, CD300LD, IFRD1, PAOX, PRR14, CFAP74, THBS4, ADAT1,
LGALS4, STEEP1, WASF2, ACVR1C, MBNL3, TSPAN17, HR, MAP9, MACROD2, GMIP, KAT2A, USP43, MAT2B, DPP3, EMC4, ANKS4B, TPK1, SAFB, RPF2, WNT11, SELENOK, DDX19A, GGT6, PREX1, RAB1A,
PPIC, SPHK2, CD72, RBKS, ZFR2, IRX6, RGS4, OR5I1, TIMM8B, BORCS6, PADI3, YIPF6, ALAS2, GAPDH, EPB42, CEBPD, UCHL5, RETREG2, LKAAEAR1, AGA, DCBLD2, SARS2, NEURL4, POLR3C, ARFGAP3,
MINDY1, FCHO1, ACTR1B, TMEM98, PCSK9, PHRF1, JSRP1, USP15, BAZ2A, SEL1L3, RCOR1, AOPEP, DNM1L, MAFF, OTUD6A, AGXT, MYLK3, URB1, DPH1, RUFY4, PIGK, ADAP1, PPP1R3C, TNNT3, MRAS,
GAB2, FBXO16, CDH12, PAK5, TOMM40, UBE2Q1, EXTL1, SNX12, LRWD1, DRC4, PKNOX2, TAF11, SSU72, CACNG3, NOTCH4, QTMAN, GOLM2, MLIP, FAM171A2, CABLES1, MND1, ARK2C, RPAP3, LRRC56, GIPC1,
SHPK, SEMA6B, PTEN, IQCJ, PCDHB4, XPO5, XTBD1, GRIN2A, TMEM256, MYO10, MID1IP1, SPIB, SERTAD1, DUT, MEDAG, DTX4, GSDMA, SLITRK1, ZDHHC2, YJU2, GLYCTK, LAMTOR1, RNF166, TBCD, CDK6,
HOXB2, GIMAP6, DNAJC8, E2F7, DPCD, PPP1R12A, PPP1R37, RNF38, HELZ, MYO9B, SLC10A7, PDZRN3, MARCHF6, RBP2, OXSM, ABL1, RAB5C, CNOT7, ACBD6, MUSTN1, DOLPP1, POLD2, ASTE1, SSR4, METTL23,
NOB1, FBXO45, UBE2D3, DACT2, MED1, ZC3H14, TIPE2, HNRNPF, GLG1, TMC1, ZNF239, SPP2, NXT1, FKBP5, MXD4, COMMD10, RPS6KA3, PIR, PRM3, TYRP1, PLCXD2, CEP20, C11orf87, RPP25, STAP1,
POFUT3, DCAF5, FLOT2, HEBP2, ZMYND8, C5orf52, STX6, PTPRN, BAG5, DNTTIP2, POLR3A, TIMM17B, MAN2A2, UGT2A2, IGFN1, ANKZF1, THNSL2, CANT1, LPCAT4, PDK1, ABCE1, TMEM88, RIMBP2, ADAD1, C7orf25,
MEAF6, TSEN34, SLAMF6, ACSS3, RBM5, ARC, SORCS3, GUCY1B1, SACK1G, LSM1, TM4SF5, GPR137C, POLR3H, IRF2, GCC2, CNEP1R1, POLR2K, CWC22, HPGDS, TRIM11, ARL11, PPP1R1B, RAB6A, FUT1, OSGEP,
DYM, STARD3, NPHP4, PTN, ORC6, UGT2B10, NUSAP1, ADTRP, EVC2, PLAUR, ADSS2, CAMTA2, LYSET, SLC25A23, ELL, WNK4, CA5A, AVEN, SPPL2C, SPSB3, PARD6A, RSPO4, TMEM39B, PIP5K1C, AMMECR1L,
ZNF710, RBM15B, PPP3CA, NRN1, DPEP3, DHX38, SNAI2, CDK9, LZTS3, SNX18, FAAH, VGLL4, LYZL1, GSG1L, ANXA11, STARD8, CTRB2, PSEN2, TMEM68, LIMD2, ENC1, CRACR2A, ZBTB45, TLK1, GPR87,
RAI1, FSTL3, VIP, PDP1, C2orf69, ZNF281, CD19, TMEM117, TNRC18, UTP4, APOB, SERPINB4, MBD3, CRK, SYTL2, PRKAG1, SPECC1L, FRRS1L, LRRC4C, IPO7, RAB12, GAS2L3, PXMP2, FMR1, CENPH,
DGKE, ZMYND15, ESPNL, ARHGAP15, TFAP2B, HERPUD1, HMX2, PRX, CYRIB, OLFM1, GOLGA2, CCL5, KRT23, OPCML, DSC3, CPS1, GFOD1, BSN, MSL2, CDC26, INTU, PPP4R2, OPN1SW, ATP2A2, CACTIN,
MBD1, SLC39A1, PPP1R3F, DLG1, PRPF40B, CASP8, PDC, MTA1, ACAP2, ROBO3, FBXO42, ITGAV, MYL1, LYAR, SNX13, PEX2, SIRT7, COQ9, CCDC117, ADAMTS9, ZBTB24, PITX3, CCAR2, GLIS1, WWC2,
ARHGEF25, SF3A3, PTPRJ, IFFO1, SORT1, PRRG3, BOLA1, IL12B, BET1L, CFAP276, POLR2E, BLNK, HACE1, FNBP4, PRICKLE3, MIP, ZBTB22, KCTD16, RASL11B, ADGRA2, HPDL, STK25, ADGRG2, PTPRT, KCNS2,
PCIF1, MON1B, SUMO1, SPACA4, KSR1, SOS1, TCEA3, ECM1, GPR20, TANC2, IGFBP6, IL18, ARRDC5, AMBRA1, CBFA2T2, ZC3H18, HDAC4, GJA8, TBC1D7, CMKLR1, SDR9C7, HGF, WNT9A, SNAI1, SPAG5,
MYCT1, ANKRD27, SORL1, TAGAP, IKZF5, CRYGB, PCSK2, YKT6, ALKBH1, KCNN4, DAPK2, HOXD12, DMTN, TAS2R14, EPOR, GPATCH1, UBXN2B, SMOX, HOXB3, ACSL4, ANGPTL4, DUSP9, SGTB, EFNA1, HOOK2,
CNTF, PDZRN4, OAF, PEBP1, PLEKHG5, CLEC1A, ADORA1, RAPH1, ITGAM, TTLL11, NPM2, F2RL1, EGLN1, CLSPN, ZNF652, CCDC88A, PAICS, STAMBP, TMPRSS7, TET3, FAM167B, IGF2BP2, CAMKK1, LIN7B, LGI1,
PIP4K2C, HOXA3, PLXND1, CHIT1, ING2, NOXA1, KCNJ1, ZNF292, WDR83, MATN3, RASAL2, CABP2, LYSMD4, YAE1, CILK1, ARHGAP9, ZW10, MIXL1, SNW1, PIH1D1, RNF151, HCFC2, PLA2G4B, FZD3, ACP3,
SHANK2, MYOG, TMOD4, PDCD10, CDC40, LYPD3, INTS13, FBF1, TCOF1, SINHCAF, ASCC1, TNFRSF11A, CD3E, MBD2, CNTN3, SEL1L, DEF6, TBC1D30, BACC1, CHAC2, UFL1, ZNF236, SFRP4, MORC2, MYSM1,
OCRL, NET1, DCTN6, EXTL3, PLAAT5, LRRC32, SEC13, ZBTB34, ACAP1, BLOC1S1, TNFAIP6, IL27, GTF2A1, TFDP2, SLC9A9, AKIRIN1, FRAS1, SCN1B, RALY, SETD2, CCDC81, FGD2, RIMS1, WFDC5, ZKSCAN8,
AGBL1, AKAP6, SRPK2, ZNF446, SLC16A5, PIK3R1, CREB1, NFKBIL1, IL1RAPL2, PHF10, DHRS3, SIKE1, UBL4A, KIFBP, TTC8, ADAM18, ZNF317, MCUR1, RYBP, ENPP2, SERP2, APCS, HERC3, MPRIP, COL19A1,
PLEKHA4, ZBTB37, TLCD3A, BFSP1, KCNH3, CSF3R, CNPY4, PPT1, CCR9, ST14, PGBD5, KCNQ5, C11orf97, PPFIA3, GATAD2A, DRC5, ZMYND10, BTBD8, LRRC66, EIF3C, SOX30, EFTUD2, PGAP3, VNN1, FERRY3,
ZNF469, RPL7L1, CYP39A1, CLEC5A, DNAJB8, ARL13A, CLIP2, SUPT6H, PRSS33, NOL4, CIRSR, MNX1, HEG1, ARHGEF7, MEX3A, ZC3H6, KIF21B, KCNT2, TECPR2, ENDOV, CASC3, SEC63, TM9SF3, PROK2, RNF138,
SDF2L1, NEIL2, PPP2CB, MLLT3, RNF6, ULBP1, TCAP, TMEM116, RPTN, KAT14, ANXA6, LRRC41, GAB3, ZFP62, FBH1, ASB2, RAB28, TMEM138, TRRAP, HESX1, TSPYL5, TRAPPC1, CRYBB1, NUDT14

Low expression (639):
RAI14 ZFP90 ZXDC JARID2 SUN3 ARRDC1 BAIAP3 FOS GTPBP10 PTGES3L DNAJC19 NOL7 JUN CDKN1A TMEM184B BSG MSS51 ODF2L FANK1 EXOSC3 HLA-DQA1 MOB3B FBXL4 ARMH3 S100A16
CA7 SLC25A3 NDUFAF1 TMEM14C NEK5 QKI NDRG2 FPGS FHL1 QDPR RPS24 TPPP3 IL4 HIGD1A HADH MEIOB SKIDA1 STPG4 MFNG SLC6A19 TANC1 CD81 WBP4 NOTCH3 JUNB
NFU1 PICALM ADCY5 MRPL20 CLRN3 PLEKHA1 FAM184A SNAP47 MFSD2A TMCC3 PRKN CHST2 PARVG ADCYAP1R1 SNRK RPAIN DGAT1 CCDC106 AIDA FCGR2A RASA1 MUM1 SLC7A5 FGFR1 SSBP1
RPS7 HMGA1 AICDA MFSD6L WDR31 NAB2 SLC25A41 RPS15A EXOC3L1 ZDHHC13 NR4A2 RNF13 SLC39A2 FEZ1 SLC5A3 FABP12 FCHSD2 PRRX2 GARS1 RAB22A RGS16 SEC61G RBM6 RHOF GPT2
RGS3 OR1M1 SURF4 ANKRD10 GRAMD1A CD248 GABARAP VIL1 MTR SLC13A3 GALNT17 KIF2C PLEKHB2 UBE3A POLR2M CCDC47 KCTD9 MTRR ZNF622 AMIGO2 SQLE SULT2B1 JUND SLC25A12 GZMK
SPATA22 TMEM163 CLDN12 WSB1 TMBIM1 ETV6 UQCRC1 SLC25A22 PAK2 APBB1 SMOC1 SLC20A1 FAM170B STX16 HTR2C APEH ZNF778 PSMC2 NHERF2 USO1 WSCD1 SIX3 PPP4C NAA30 GCLC
HDGF SLC35B2 MAPK3 G6PC1 DBNDD2 PDE9A SPARC TRIM56 BLCAP RARRES2 COQ7 CR2 SHD RAN TIFA PPP2R1A IQCF5 CACUL1 LHFPL3 UBE2L3 NFIL3 ID3 PHLDB1 PIGT COL6A1
USP9X SPTLC1 GADD45G PNKP RIT2 SCYL1 HSPB8 SLC34A1 MOGAT1 KCND3 MS4A3 UBE2J1 JUP BCAT1 TEX11 FIBP CHAF1A ORC5 CAPRIN2 ST7 FADS1 CENPF HHAT ZFPM2 SC5D
MGMT TARS2 WEE2 ARHGAP36 PRMT2 GRM1 KCNE3 CPE GSTP1 GTF2IRD1 GPRC5B MSMO1 ZIC5 MIDEAS CTNNB1 CBX5 SPIC NDN FAM76B NUBPL ACOXL DRG1 FZD8 LONP2 SWSAP1
SEMA6D SBNO2 DLAT RAB8A TSKS LIF BCL2L1 GPX7 PPP2R5D EIF5 TMUB1 IL18RAP TAS1R3 PAIP2B UTRN HDAC11 CDC73 MKRN1 IL17RB UPF1 FGF9 CBX3 SLC7A1 PCYT2 EML6
NEO1 DCAF10 SNTB1 ABHD4 VPS26B CYB561D2 CDHR4 TULP4 MLST8 TLE2 HNRNPD KLF2 BANF1 SLC6A15 ANKMY2 SHISAL1 ZCCHC7 TTK ESR2 RPL19 RNF170 ADCY3 WFDC8 C3orf38 AGAP1
GNAI3 MMP15 KCNG1 DIP2A SRGAP1 SPMAP2L KPNA4 KYAT1 ARHGEF1 MARF1 KLK10 GFRA1 SLC25A5 TLE5 ZBTB5 GET1 MEP1B NRSN2 C2orf42 C20orf141 TBC1D9B DPYSL3 TMEM176A ALDH1L1 GPAT2
NIPSNAP2 HUWE1 GDI2 GTF3C6 NIPSNAP1 TBKBP1 DENND5A UBE2V2 CMTM8 PCP4 INTS4 CLDN4 CSK AP2M1 ADORA2A STYXL2 WDFY3 LEP VDAC3 DNAJC24 PADI2 FAM89B SERPING1 CMBL UNC119
AMACR KIAA1328 POFUT2 UNG NXNL2 GNAT3 TUBB3 GLTP C19orf47 WDR35 TCF25 FOXR1 TMEM106C MOGAT2 KCNA7 OR6S1 PAIP2 BCS1L ELMO1 NUP98 HOXA5 MRPS15 NAE1 TRIM24 COL9A1
GLRA2 PDLIM2 DOCK6 PRKAG3 MROH7 GNG11 KIRREL2 ILF3 IL17RC TH THSD7B GEMIN4 CS PRR18 UFSP1 REXO2 SLC2A1 FLNA PIK3R3 WNT2B COL12A1 RUBCNL SERPINF1 PRSS27 ACSS2
EVI2A CCDC77 TRMT2A NT5C3A NAGLU ASB6 MASP2 SUV39H2 RPN1 ODAD4 MTM1 ZSWIM3 DCLK2 CYP2C18 CHCHD2 SLC18A1 EFEMP2 MT-ND3 VDAC1 P3H4 UFC1 SLCO3A1 CHORDC1 PLD2 CISD1
GRB10 QRSL1 UQCRFS1 RPN2 PELO AP2A1 LRRC20 DET1 TSPAN2 PPP1R14B MICB TUBG2 MAG RWDD2A RPL14 CDKN2C CD247 RLIG1 NME2 RASSF1 DMWD ADAM28 SMPD2 MCPH1 INTS8
TUBE1 FSTL1 TXNRD1 CNIH3 ACAT1 UQCRC2 NAGA HOXA10 INSIG1 NIFK VPS50 STX2 TPST1 COPG2 TSR2 DYRK1A DNAJC18 CCDC127 TDRD1 COL6A2 ENDOD1 TMPRSS6 NTS ATP5F1C PGF
NHP2 AHCYL2 FOXP4 ELOVL6 DDX3X SYAP1 MC3R ERLIN1 CLPSL2 CELA1 TMEM80 DCN NMRK1 GYS1 CD200R1 RPL6 CORO1C ITSN1 STAMBPL1 RPS16 DAAM2 RPS11 HDAC5 BOLL TYMP
PRNP SPAG1 CDH24 C1orf50 ZCCHC12 SAV1 PACS2 SCARB2 REPS1 LY6G6D CCNDBP1 BEND5 RACK1 TMEM186 VAT1L TYR CD320 HTR7 SLC9A8 RPL4 AK8 ACTR5 AKNA RNASE4 SHC1
VAV1 TOMM70 FBXO36 AK3 CACNG5 ALPG SNRPD2 HTT HS6ST2 ADGRV1 TCF7L1 CLU NFYC WDR5B CDA CRAT SEMA4D MRPS7 MROH6 DYNLT3 RER1 KRTDAP PPP2R2B VWCE GALC
RNASET2 SASS6 LIMK2 SAMHD1 SYTL3 APOBEC3B NDRG1 SLC11A2 UROS TRIP4 MKI67 LOC101929327 DLX5 OPTN CD164 PRRC2C GRK2 AAMP SLC12A8 SERPINB1 DCLRE1B TSTD2 OR10W1 ATIC DPYSL5
SH3BGRL2 LAG3 MAPK6 TMPRSS11D FBP1 OCSTAMP NCAM1 ASB10 CLCN7 AHCY RPUSD4 PBX3 LAMP2 LCT MYBBP1A SLC36A4 PCBP3 PNRC1 SLC22A8 FANCE RTL8C TARS1 FASTKD1 OR51B6 IGF2BP1
ELOF1 C5orf15 EARS2 C19orf53 IL5 CD99L2 TNFRSF17 KMT2A PAPPA PROP1 VPS37C TOR1B SCAND1 TRIM32 AARSD1 CSNK1G2 SNAP91 CD200 FTCD TMX3 LRIG1 NIPA2 UCK1 LDLR TLE3
MSI1 TMEM205 ALDH5A1 GLRA3 ARL2BP TM9SF4 VPS29 UPK2 PARP12 CAPN9 SYDE1 C1QL2 CYP2J2 MAP3K20 PLCL1 C2 GLUL TSPAN7 TALDO1 KLHL18 PELI3 NACA ANO6 DDX39A FASN
SYT4 CLIC4 CDKN2B EEF2 NELFB LOC101928991 RCBTB2 ZNG1A NALF1 IFNA4 SMIM20 TMEM253 SUGT1 SLC7A6

Gene list: Primary somatosensory area, mouth, layer 4
